Organism: Rattus norvegicus
Source: miEAA, GO Annotations indirect mature

microRNAs (1):
rno-miR-214-3p

microRNA set: orbitofrontal cortex development (GO:0021769)
